Gene set: TAOK1
Species: Homo sapiens
Database: Harmonizome dataset Pathway Commons Protein-Protein Interactions
Description: TAO kinase 1.  (NCBI Entrez Gene Database, 57551)
Link: http://www.ncbi.nlm.nih.gov/gene/57551
Set type: interacting protein
Association: protein-protein associations from low-throughput or high-throughput protein-protein interaction data
Measurement: association by data aggregation

Genes (1111):
MTOR GOLT1B GNA14 RAB5A SHROOM3 RPL8 GTPBP4 ANAPC7 RAP2B KPNB1 EIF3E MYO6 RASSF5 CLASP2 PITPNA PSMC6 STX18 SCAMP3 ATP5F1C NR2F6 STRIP2 AURKB SNX4 PELP1 ARHGEF10L
MAPK13 NCK2 MAPK14 ERGIC2 AP2A1 SH3GLB2 SEPTIN8 PHLDA2 NCOR2 MYOF PAXIP1 PTK2 GM2A HAUS3 DYNC1I1 ANAPC5 SNX5 CDKN2AIP DYNLL1 SEC31A NIBAN2 RPS6KA3 HSP90AA1 POLR2E HRNR
INTS3 PRKCD NUP155 SEC23B GATAD2B ACSF2 MAP3K11 PGAM5 UBC WDFY3 DIDO1 VPS33A SH2D3A RPL12 PPP2CA CSTF3 ATG3 TARDBP CAMK2G NELFCD SAV1 C2CD5 RBM14 PSMC4 ARHGEF26
ABI1 NQO2 FANCI ZNF638 OSBPL8 MAPK6 VPS45 PRKCQ SRP54 TRAPPC3 SNRNP70 STRN3 URGCP VPS35 OXSR1 PHGDH MOSPD2 ERLIN2 AGK ESPL1 ALPK3 VPS37B YY1 TMED1 RANGAP1
LEMD3 ACACA ZNF326 ILF2 CCNB1 ACVR2B DOK1 RUFY1 AAK1 MAP3K3 CALR TBK1 PLEK2 CDK2 COG3 ACTR2 EEFSEC MBD3 MLH1 TNFAIP8 ROCK1 ANXA7 NCAPD2 DDX39A RFC2
COPS5 CSK VTA1 KTI12 PRKDC SMARCA5 GEMIN4 RHOA SCAMP2 RAB9A RPS25 YTHDC2 CTTNBP2NL COPZ1 LSM14A SLK RALA ACVR1B FRYL APBB1IP BAZ1A POLR2A PSMC5 NEK9 BLOC1S1
EPB41L2 MARK4 SNX7 CHERP HIP1 DDX42 RHEB RPS6KA2 PDS5B COPG1 SRSF3 SMARCAD1 PSMD3 TUBGCP2 NCAPH CTTNBP2 RIF1 MNAT1 AURKA GTF3C3 CHD7 ANAPC1 CCT5 MAGED2 TUBA1B
PRPF40A ADNP ELMO3 HIP1R POGZ ATM LAMTOR3 CDC16 CASK SNF8 ATP6V1C2 RHOF KPNA1 RPS6KA4 TSG101 CAMKK2 CDK1 BZW1 CCNH DEPDC7 CPSF2 SCYL1 ATP6V1A PDZD8 EPB41L5
PSMD11 KPNA2 RAB1B MATR3 NIPBL WDR5 GTF3C4 DOCK2 KIF2C PRKD2 PRKAG1 ROCK2 TGFBRAP1 DIAPH3 STAT3 MED4 GSK3B RAE1 CTSA NEK11 PIK3R4 HNRNPAB GBF1 RBM17 SF3B3
DYNLRB1 KDM1A G3BP1 EPHA7 SH3GL2 STXBP2 FYN GBA1 ACOX3 MAPKAPK2 FIG4 KIF11 PDE4A NTRK1 DCTN1 TIAL1 DDX5 GOSR1 DGKQ TBC1D15 IK SEL1L RUVBL1 GTF3C2 EXOC1
YBX3 TUBB TCP1 MAP1B MORF4L2 SNW1 AFG2A NDC80 ATP6V0C MLLT1 MAPK3 GOSR2 PPP1CA PTK2B TAP1 TAOK3 ORC3 SRP68 CLCN7 PKMYT1 CDC42BPB NR2F2 BIN1 UBE2Q1 WIZ
PABPN1 TTN TTC19 GEMIN7 SRSF11 DIAPH1 SF3A3 PARVA SH3BP1 BCLAF1 TESK2 POLE EIF2S1 CLN5 GSPT1 ILF3 WDR18 COPE CCT8 BRAF VPS25 CPSF3 BCAP31 LIMK2 COG4
ZFPL1 TTI1 IQGAP1 PNN SNAP29 FNBP1L VAMP3 BABAM1 DTNBP1 MYO15B UBE2N DNAJA1 RHOG COG5 EIF4A1 PRKAA1 RUVBL2 SNX3 CDK9 SEC61A1 PSMD1 TBKBP1 FUBP1 CSNK2A1 ITPK1
SMARCB1 GOLIM4 VRK1 RPS6KA5 PTPN18 ANXA9 CCT2 SRP72 UPF2 SMARCE1 DHX9 SEPTIN9 LSG1 CPSF4 SELENBP1 RPS19 UNC45A RASSF4 SEC22B RMND1 PARVB STAT1 STAG2 ADAM28 STK38
BRIX1 MARK1 SNX15 STXBP3 U2SURP SMC2 CLK1 ATP6V1B2 SMARCC1 DSP USO1 SRSF1 PRKAB2 ACTN4 SNAP23 VPS29 GDI2 PSAP CNOT1 RAB5B KIF4A HSPD1 RBM4 RAD18 CHEK1
RAB20 ARL2 DRG1 SNX13 RPS14 COQ8A SYMPK HNRNPA1 ABL2 SIKE1 METTL13 HAUS1 SCYL2 HAX1 CSNK2A2 THOC1 TAF12 RPL7A TRIM28 SNX6 CAMK2B NAAA RALY VAC14 GCN1
EXOSC6 GFPT1 MAPK10 EXPH5 RAD21 BUB1 NCOR1 COPB2 TUBA4A EHD1 EPHB4 BMP2K MAP2K3 CSNK1E STRN PIP4K2C EPS8L2 SHOC2 NAGLU FGD4 TNK2 PTPN6 PLIN3 NSUN5 RPL19
SRRM1 ARFGEF1 PRKAB1 SYNCRIP MVP PRPF6 NCAPG RIOK1 DYNC1I2 UCHL5 FEN1 RAB13 CAPZA1 SIGMAR1 XPO4 MYH9 CAND1 EIF4G2 HNRNPM CTTN XPO7 COPA HNRNPF MAP1S UNC93B1
ARFGEF2 SPC25 EXOSC10 TLN1 RAB21 KLC4 ARAF TELO2 HTT PPT1 THOC2 BUB1B HNRNPH1 LYN TAF9 SNUPN CDK3 HIPK1 WDFY1 LAMP1 GADD45GIP1 DDX41 PSMC1 RPS3 RRAS
SF3A1 RAB3GAP2 EBNA1BP2 VPS28 ARHGAP17 SNX2 HDAC1 TUFM ACIN1 EXOC2 CDK12 PSMD2 PCBP2 PRKCA BCR GOLPH3L HNRNPA0 NF2 MAD2L1 RIC8A LANCL1 EIF2S2 BCL7C HBS1L C8orf33
SNX9 SRC KIT MAP3K4 UBL4A STAT6 DHX15 ANXA6 DDX3X CTNNA1 SSB SETX CCT6A GAK TOX4 PDCD6IP KHDRBS1 OLA1 ANXA2 PSMC3 TGFBR1 BLOC1S2 RPL22 EGFR TNIK
PTPN9 ZW10 EIF2AK1 CSNK1A1 SEPTIN7 HNRNPC NUF2 SYK DOK2 AP3M1 IPO9 RAB35 PICK1 GULP1 HSPA12A PKN3 GRAMD1A CSE1L RAP1GDS1 PARP4 CHD4 WASHC5 ACTB ADK SEC61B
EEF1A1 HELLS STX4 TMX1 SPTBN1 SEPTIN11 DDX21 INTS12 SNX17 AP2M1 STX12 EFTUD2 DDX39B WT1 YKT6 TBL1XR1 TUBG1 CISD2 PTBP1 COPS6 GOPC RPS6KB2 IRF9 SCAMP4 ERGIC1
HNRNPK TM9SF1 SEC31B RBBP5 VPS16 FERMT1 CDC42 NBN SACK1A BMPR1A FGFR1 SNX27 USE1 ORC2 SNRPB2 REPS1 ATP6V1E1 STX17 CAD LRWD1 TRIP12 SHD PKN1 MELK TBC1D17
NAPG CDK7 LIMK1 ATP6V1H SCAMP1 DDX17 GTF3C1 CDC73 CSNK2B VPS26A BLM IST1 CCT3 PFKP RHOT2 ARF5 RPLP0 HLA-B AP2B1 PPP2CB CSNK1G3 FIP1L1 ERBB3 SF3B2 HSP90B1
STARD7 SNRNP200 STAT5A CCT7 KIFBP EIF4A3 PSEN1 STOML2 PSMD13 RPL3 TYK2 PDCD4 WAPL FGD3 STK16 EXOC5 GRTP1 SGK3 SRRM2 ARHGEF2 RANBP2 SND1 SNX14 AP1S1 ARF4
CDK11A TBC1D1 MSH2 SRBD1 TUBB1 AP1B1 RBM15 TTK ARHGEF1 CAMK2D HCK SPEG NR2C2 HSPA8 PCF11 TMPO SNRPD3 MAPK1 PLK1 CPLX1 TJP2 EIF3H CLP1 ACVR1 RIPK2
RPL31 HSP90AB1 RASSF1 GATAD2A FER STK39 GOLGA2 HLTF RAC1 BCAS2 MRE11 SKP1 TNFRSF14 U2AF2 CPSF1 TRAP1 XRCC6 RING1 EIF3L MAP2K4 RPL36 NEU1 UPF1 MON2 INPPL1
VPS11 PITPNM1 OSBP HNRNPD SEC16A AP3D1 ACAP2 PDPK1 DDR1 PUF60 BNIP1 ENAH VPS36 RSU1 DCK RPS6KA1 RAB18 PKP3 SPTAN1 MAP2K2 RBM39 BAIAP2 DYRK1A DCTPP1 ULK3
SFT2D2 CPNE3 LRBA TUBB3 GAPVD1 RINT1 TBC1D10B MOB4 RPL4 ADCK1 JAK1 GSK3A NRAS WEE1 PAK1 ATRX GALC VPS52 DYNC1H1 EXOC3 VAPA GPRC5A ADRM1 SCFD2 DDX23
STX3 STK3 EIF5B PUM2 CLTA TANK HTATSF1 MAD1L1 RAB43 LUC7L2 INTS13 PTPN1 BRD8 AZI2 MAP4K2 ECSIT ACTL6A RRAS2 APPL2 CHD1L MOB1B RAB7A SMC3 EPHB2 RHOT1
TAGLN2 HSPB1 RBX1 DDX19A RASSF2 ARAP1 SEPTIN10 CCNT1 BZW2 SLC30A9 ATAD3B HOOK2 MLKL NUDC ARFRP1 STRN4 MAP3K2 VPS33B RAP1A CDIPT LMNA SRSF7 RANBP1 TBC1D9B PFKM
NOLC1 CDK5 AP3S1 LRRC47 HNRNPR RPS18 FASN ATP5F1B MAP2K7 NEK6 G3BP2 DOP1B RACGAP1 ARHGAP8 ETF1 PWP1 EXOC4 NSF ARL6IP1 NF1 MAP4K5 PACSIN2 HGS STAG1 WASHC4
VPS51 MCM2 VPS39 RAD50 MDN1 STK4 PLEKHF2 SACM1L SART1 SMARCA2 DYNC1LI1 CPSF7 ARF6 SQSTM1 KIF27 PBRM1 EIF3I PSMC2 MTA2 ARID1A SEC61G ERBIN PDLIM7 HDAC2 SEPTIN2
ARCN1 TSC1 AQR RTCB BRD3 SMAD4 POLD1 SMCHD1 DNAJC13 CDC42BPG NCSTN RCOR1 MARK3 RFC3 GNA11 DYNC1LI2 PURA PLRG1 SMC4 XPO6 PLA2G4A VASP KIF5B BLOC1S4 U2AF1
DOCK1 PHLDA3 USP39 CDC42SE2 KLC2 PRKAR2A CDC5L SNX1 IPO5 ARL15 SNRNP40 ATP6V1D EIF2AK4 RALB AHNAK EXOC8 ABR SNTB2 SRSF2 PPP2R1A PKN2 YES1 DPF2 PTP4A1 SMAD2
SMARCC2 TUBA3E USP48 EPPK1 TWF1 KIF21A RFC5 CLPB HSPA5 EXOC7 PAK4 CDC27 TRAPPC5 TRAPPC4 ZWILCH CCNB2 SMN2 WDR33 AP3B1 CAPG NAPA PCTP DHX8 ARL5A API5
DDX1 PDS5A HIRA CSNK1D DDX46 ABCF1 SLMAP EHD4 TNK1 CUL1 TRUB1 SNX8 EIF2S3 NELFB PRKCB MAP3K7 CHP1 RNF2 PDCD10 WLS RBBP7 SMC1A SYNJ2BP MAPK8 HDLBP
PDHA1 EIF3J RPL13 ATF2 FHOD1 CUX1 RFC4 CKAP5 SUPV3L1 RPL23A CDC23 KLC1 UBE2M COPB1 ARHGAP1 PICALM LDLRAP1 DMAP1 PLEKHA1 DCTN2 SIK3 YIF1A PPM1B RABL2A HNRNPU
SEH1L PLK4 DUSP3 RAB25 WASH2P ATP5F1A TMEM94 ETV6 GSDME MAPK9 TUBGCP3 CCT4 POLR1C RAB1A RBMX SRP19 DNM2 ABL1 NEDD1 SUGT1 STX7 TXLNA KNTC1 EXOC6 PCYOX1
NONO RAB2A ANLN ARL8B RIN1 TBC1D4 STK25 ARHGAP18 ATR BUB3 MVB12A ARAP3 NLK THRAP3 GTF2I HOOK1 CHMP6 NACC1 ACTR1A PLEC NUP153 AP2A2 STAM DNM1L TAP2
SRSF5 SNX12 EIF3G NKIRAS2 JAK2 BTK CIB1 OSBPL11 GTPBP1 PABPC1 INTS1 AFG2B SIK2 TUBB4B STAT5B FUS TRIP13 MAP2K6 PSMD12 NUCLEOLIN PPP2R1B XPOT HNRNPA2B1 DDX19B SDF4
ALDOA SCARB2 AFF4 MSH6 MARK2 GNAQ PMF1 STX5 SFPQ SRSF6 COPS3 TEC RB1 NFIC DOCK5 SHC1 SH3GLB1 KMT2D USP9X ILK CHD8 VAPB RAB8A PRPF19 SMARCD1
LIMS1 SNAPIN ANP32A HNRNPA3 BTAF1 CHD3 FLII PRPF8 RBM45 ABCF3 ELAVL1 LIN7C COPG2 VPS18 RBM10 EPHB1 LRRC40 CALM1 NUP37 OSBPL3 PIK3R1 CAB39 VIM ANKFY1 FGFR1OP2
LAMP2 SF3B1 GOLGA7 SF3B4 GOLPH3 MORF4L1 PPP2R2A XRN2 UBA5 FYTTD1 STEAP3
